# Lymphoma_Young07_06genes

Organism: Homo sapiens
Source: GeneSigDB
Tissue: Lymphoma
Study organism: Human
Platform: Custom cDNA Array
Source paper: PMID 17881637, Table51

Table 5. Differential mRNA expression in DLBCL with TP53 deletions Only known genes with a P value of  < .0001 are listed from the total of 11 differentially expressed genes at P<.001. *Average of multiple values.

Genes (5):
- TP53 (tumor protein p53)
- TNFRSF10B (TNF receptor superfamily member 10b)
- DVL2 (dishevelled segment polarity protein 2)
- IFIT3 (interferon induced protein with tetratricopeptide repeats 3)
- C3AR1 (complement C3a receptor 1)
